# actomyosin

Organism: Sus scrofa
Source: Gene Ontology annotations
Aspect: cellular component
Evidence codes: IBA biological aspect of ancestor; IEA electronic annotation

Any complex of actin, myosin, and accessory proteins.

Genes annotated directly (1):
- CDC42BPA (CDC42 binding protein kinase alpha): is active in, IBA | located in, IEA

Genes annotated directly: located in, IEA (5):
CDC42BPB HDAC4 KAT2B MYH9 MYO18A

Further genes annotated to more specific terms (48):
- A0A8W4FN58
- LIMCH1 (LIM and calponin homology domains 1)
- SEPTIN7 (septin 7)
- TLNRD1 (talin rod domain containing 1)
- PPP1R12B (protein phosphatase 1 regulatory subunit 12B)
- MICALL2 (MICAL like 2)
- ZYX (zyxin)
- MST1R (macrophage stimulating 1 receptor)
- LUZP1 (leucine zipper protein 1)
- PPP1R12C (protein phosphatase 1 regulatory subunit 12C)
- PALLD (palladin, cytoskeletal associated protein)
- FHOD1 (formin homology 2 domain containing 1)
- ABLIM1 (actin binding LIM protein 1)
- XIRP2 (xin actin binding repeat containing 2)
- TEK (TEK receptor tyrosine kinase)
- CNN2 (calponin 2)
- VANGL2 (VANGL planar cell polarity protein 2)
- NEBL (nebulette)
- PPP1R12A (protein phosphatase 1 regulatory subunit 12A)
- PDLIM1 (PDZ and LIM domain 1)
- SIPA1L3 (signal induced proliferation associated 1 like 3)
- LIMA1 (LIM domain and actin binding 1)
- SEPTIN9 (septin 9)
- ACTA1 (actin alpha 1, skeletal muscle)
- GAS2L1 (growth arrest specific 2 like 1)
- GAS2L2 (growth arrest specific 2 like 2)
- AFAP1 (actin filament associated protein 1)
- MYLK (myosin light chain kinase)
- CORO1B (coronin 1B)
- PDLIM2 (PDZ and LIM domain 2)
- SHROOM4 (shroom family member 4)
- PDLIM7 (PDZ and LIM domain 7)
- FBLIM1 (filamin binding LIM protein 1)
- FAM3D (FAM3 metabolism regulating signaling molecule D)
- SYNPO2 (synaptopodin 2)
- DST (dystonin)
- FERMT2 (FERM domain containing kindlin 2)
- PDLIM3 (PDZ and LIM domain 3)
- TRIP6 (thyroid hormone receptor interactor 6)
- EVL (Enah/Vasp-like)
- PDLIM5 (PDZ and LIM domain 5)
- MYL9 (myosin light chain 9)
- ABLIM3 (actin binding LIM protein family member 3)
- PDLIM4 (PDZ and LIM domain 4)
- SH2B2 (SH2B adaptor protein 2)
- PGM5 (phosphoglucomutase 5)
- DCTN4 (dynactin subunit 4)
- DAAM1 (dishevelled associated activator of morphogenesis 1)

Identifier: GO:0042641
Synonyms: actomyosin complex; actomyosin structure
Parent terms: is a cellular anatomical structure; part of actin cytoskeleton
Child terms with annotated genes: stress fiber (49)
